KLC2
Homo sapiens, Enrichr library BioPlex 2017

Set type: proteins that physically interact with the named protein or belong to its complex
Resource: http://bioplex.hms.harvard.edu/

Genes (17):
AZIN1 CHRNA9 COG6 DTNBP1 EID1 EXOC3 KLC1 KPTN MOCS3 MYCL NAALADL2 NUP43 SERPINB2 SH3KBP1 SYNE4 THEM4 TRAK2
